Organism: Caenorhabditis elegans
Source: Alliance of Genome Resources disease annotations
Evidence codes: IEA electronic annotation

Associated genes (4):
- mua-3 (Transmembrane cell adhesion receptor mua-3): implicated via orthology, IEA based on FBN1 (Hsa)
- snrp-3 (U1 small nuclear ribonucleoprotein C): implicated via orthology, IEA based on SNRPC (Hsa)
- snr-2 (putative small nuclear ribonucleoprotein-associated protein B): implicated via orthology, IEA based on SNRPB (Hsa)
- rnp-7 (U1 small nuclear ribonucleoprotein 70 kDa): implicated via orthology, IEA based on SNP1 (Sce)

Disease: mixed connective tissue disease
A collagen disease that is considered an overlap of three diseases, systemic lupus erythematosus, scleroderma, and polymyositis with very high titers of circulating antinuclear antibody to a ribonucleoprotein antigen.
Identifier: DOID:3492
Synonyms: connective tissue disease overlap syndrome; MCTD; mixed collagen vascular disease; Sharp Syndrome
Parent terms: is a autoimmune disease of musculoskeletal system; is a syndrome; is a primary immunodeficiency disease; is a collagen disease
